Phenotype: somite 11
Species: Danio rerio
Database: ZFIN single-gene phenotypes, by affected structure or process
Description: Undifferentiated mesodermal component of early trunk segment 11 or metamere, derived from paraxial mesoderm; forms the myotome, sclerotome and perhaps dermatome.
Identifier: ZFA:0000725
Parent terms: is a somite
Aspect: zebrafish anatomy

Genes whose perturbation gives this phenotype (3):
- chrd (chordin): (dorso-medial margin fused with somite 11 dorso-medial margin) chrd<tt250/tt250> ZDB-PUB-970210-8; (increased size) chrd<tt250/tt250> ZDB-PUB-970210-8; (dorso-medial margin fused with somite 11 dorso-medial margin) chrd<tm84/tm84> ZDB-PUB-970210-8; 1 more
- her7 (hairy and enhancer of split related-7): (somite border amorphous) her7<hu2526/hu2526> ZDB-PUB-120702-50
- supt6h (SPT6 homolog, histone chaperone and transcription elongation factor): (aplastic) supt6h<sbu2/sbu2> ZDB-PUB-070629-6
